GO term: blood coagulation, fibrin clot formation
Species: Canis lupus familiaris
Database: Gene Ontology annotations
Description: A protein activation cascade that contributes to blood coagulation and consists of the cascade of enzymatic reactions initiated by physical damage to the wall of a blood vessel, leading to the formation of a formation of a fibrin clot at the site of the injury. The process also includes numerous positive and negative regulatory events.
Identifier: GO:0072378
Parent terms: is a protein activation cascade; part of blood coagulation
Child terms with annotated genes: blood coagulation, intrinsic pathway (3); blood coagulation, common pathway (6)
Aspect: biological process
Evidence codes: IBA biological aspect of ancestor; IEA electronic annotation

Genes annotated directly (2):
- FGB (fibrinogen beta chain): involved in, IBA; IEA
- F13A1 (coagulation factor XIII A chain): involved in, IBA; IEA

Genes annotated directly: involved in, IEA (5):
- F13B (coagulation factor XIII B chain)
- FBLN1 (fibulin 1)
- FGG (fibrinogen gamma chain)
- FN1 (fibronectin 1)
- THBS1 (thrombospondin 1)

Further genes annotated to more specific terms (7):
ANGPTL6, APOH, F8, FGA, FGL1, FGL2, GP9
